Organism: Homo sapiens
Source: Harmonizome dataset GO Biological Process Annotations
Set type: biological process
Association: gene-biological process associations from curated gene annotations
Measurement: association by literature curation

Genes (12):
SPRED2, SPRED1, ANKRD1, EEF1E1, ATM, ATR, HIC1, PLA2R1, ZNF385A, MSX1, DDX5, PMAIP1

Gene set: positive regulation of dna damage response, signal transduction by p53 class mediator
Any process that activates, maintains or increases the rate of the cascade of processes induced by the cell cycle regulator phosphoprotein p53, or an equivalent protein, in response to the detection of DNA damage. (Gene Ontology, GO_0043517)
Link: http://amigo.geneontology.org/amigo/term/GO:0043517
